monocarboxylic acid metabolic process
Aspergillus nidulans FGSC A4, Gene Ontology annotations

The chemical reactions and pathways involving monocarboxylic acids, any organic acid containing one carboxyl (COOH) group or anion (COO-).

Identifier: GO:0032787
Synonyms: monocarboxylate metabolic process; monocarboxylic acid metabolism
Parent terms: is a carboxylic acid metabolic process
Child terms with annotated genes: acetate metabolic process (19); lactate metabolic process (6); pyruvate metabolic process (24); fatty acid metabolic process (187); biotin metabolic process (4); cinnamic acid metabolic process (1); pantothenate metabolic process (4); formate metabolic process (1); benzoate metabolic process (1); D-gluconate metabolic process (1); shikimate metabolic process (1); ferulate metabolic process (1); kynurenic acid metabolic process (1); penicillin metabolic process (17); 3,4-dihydroxybenzoate metabolic process (2); glyoxylate metabolic process (5); monocarboxylic acid catabolic process (96); monocarboxylic acid biosynthetic process (101)
Aspect: biological process
Evidence codes: IEA electronic annotation

Genes annotated directly: involved in, IEA (4):
- ANIA_07873 (tetrafunctional fatty acid synthase subunit atnM)
- ANIA_08280 (medium-chain fatty acid-CoA ligase faaB)
- faa4 (long-chain fatty acid-CoA ligase FAA1)
- pkiC

Further genes annotated to more specific terms (265):
ANIA_01642, ANIA_04397, ANIA_01888, mclA, ANIA_06215, ANIA_09407, ANIA_00562, ANIA_06708, ANIA_07164, ANIA_09128, ANIA_05908, ANIA_10430, ANIA_10599, ANIA_09162, ANIA_03034, ANIA_02436, ANIA_03901, ANIA_10308, ANIA_02389, ANIA_02762, ANIA_10764, ANIA_06279, ANIA_06555, ANIA_07320, ANIA_10287,
pkiA, ANIA_05878, hdaA, ANIA_06645, ANIA_02638, ANIA_05192, bioDA, ANIA_10486, ANIA_06731, ANIA_06444, ANIA_07489, ANIA_02264, ANIA_08317, ANIA_10169, ANIA_05402, ANIA_11027, swtcG, ANIA_10747, ANIA_07072, sidI, ANIA_10005, ANIA_06435, ANIA_02032, aldA, ANIA_07434,
ANIA_01968, ANIA_05270, ANIA_01822, aptA, ANIA_05030, pxa1, enoA, ANIA_08810, ANIA_01548, ANIA_06431, swoF, ANIA_08645, ANIA_05904, leu2A, ANIA_01921, palB, fphA, stcA, ANIA_01342, ANIA_05646, mpkB, ANIA_01834, ANIA_05698, ANIA_06051, ANIA_02716,
acuE, ANIA_03782, qutB, pex6, ANIA_09297, ANIA_09403, ANIA_05000, ANIA_03386, ANIA_07287, ANIA_06126, ANIA_00205, ANIA_10834, ANIA_06767, ANIA_07838, ANIA_00372, ANIA_06791, gpdA, ANIA_07770, ANIA_04135, fma-PKS, ANIA_08743, facA, pdx1, ANIA_00802, ANIA_06765,
ausA, mfp, ANIA_04255, ANIA_10512, qutA, ANIA_03880, pex13, alcS, ANIA_10035, ANIA_10471, ANIA_04056, ANIA_08620, ppoA, ANIA_01059, ANIA_08910, hxkA, ANIA_05616, ANIA_03230, farB1, ANIA_05162, ANIA_04659, pkcA, ANIA_00824, apdG, mdpG,
ANIA_05877, ANIA_10331, stcK, ANIA_10690, mdpE, wA, ANIA_02583, ANIA_09401, ANIA_06450, ANIA_06762, penDE, ANIA_09005, palC, ANIA_06752, ANIA_02529, ANIA_08933, ANIA_11191, ANIA_07068, ANIA_01303, AN4914, ANIA_09138, ANIA_10122, pkiB, ANIA_04186, ANIA_03318,
ANIA_09041, ANIA_05272, ANIA_02334, ANIA_02896, ANIA_07204, ANIA_04294, ANIA_05287, ANIA_04827, ANIA_00026, ANIA_01062, ANIA_06394, ANIA_02924, ANIA_04792, micA, ANIA_10950, palA, ANIA_03059, ANIA_00257, ANIA_06918, apdA, ANIA_07856, pex7, sidH, ANIA_06320, kat1,
fadA, tpiA, ANIA_07008, ANIA_01689, afoE, isa1, ANIA_07855, ANIA_06761, qutE, ANIA_06643, mcsA, ANIA_06775, facB, ANIA_07238, ANIA_09066, pgkA, ANIA_03273, ANIA_04009, fahA, ANIA_05028, acvA, ANIA_08117, ANIA_03641, ANIA_01680, stcJ,
ANIA_10841, amdR, pabaA, ANIA_06639, ANIA_02035, ANIA_09245, ANIA_04245, ANIA_07903, ANIA_10215, palF, ANIA_06448, coaT, ANIA_06037, aciA, farA, ANIA_10933, ANIA_06766, ANIA_00868, aflR, ANIA_09288, pex1, ANIA_01699, ANIA_10297, ANIA_06649, easB,
ANIA_01037, ANIA_00370, ANIA_07880, ANIA_01014, afoG, ipnA, ANIA_09408, ANIA_08108, ANIA_00523, sdgA, ANIA_05852, ANIA_00981, ANIA_10586, panB, ANIA_08921, ANIA_10214, ANIA_05356, ANIA_06699, qutR, ANIA_02180, acuD, echA, ANIA_03223, ANIA_01078, ANIA_03612,
orsA, ANIA_05373, ANIA_01886, ANIA_02158, ANIA_02577, ANIA_07071, ANIA_10278, acuF, ANIA_09241, acpA, AN5861, ANIA_02875, ANIA_03417, ANIA_01202, ANIA_01809
